Disease: Headache
Species: Homo sapiens
Database: Rat Genome Database disease ontology annotations
Description: The symptom of PAIN in the cranial region. It may be an isolated benign occurrence or manifestation of a wide variety of HEADACHE DISORDERS.
Identifier: DOID:9000053
Synonyms: Bilateral Headache; Cephalalgia; Cephalgia; Cephalodynia; Cranial Pain; Cranial Pains
Parent terms: is a Pain
Evidence codes: EXP inferred from experiment; IAGP association of genotype and phenotype; IMP mutant phenotype

Genes annotated directly (58):
- HADHA (hydroxyacyl-CoA dehydrogenase trifunctional multienzyme complex subunit alpha): IAGP from ClinVar PMID:10352164; IAGP from ClinVar PMID:25741868
- CSF3 (colony stimulating factor 3): EXP from CTD PMID:10864982
- MT-TH (mitochondrially encoded tRNA histidine): IAGP from ClinVar PMID:31965079
- CD40LG (CD40 ligand): IAGP from ClinVar PMID:10366125
- DARS1 (aspartyl-tRNA synthetase 1): IAGP from ClinVar; IAGP from ClinVar PMID:28492532
- CAPN1 (calpain 1): IAGP from ClinVar PMID:17576681; IAGP from ClinVar PMID:25741868
- IFNA2 (interferon alpha 2): EXP from CTD PMID:15951019
- CYC1 (cytochrome c1): IAGP from ClinVar PMID:28492532
- SZT2 (SZT2 subunit of KICSTOR complex): IAGP from ClinVar PMID:25741868
- SLC20A2 (solute carrier family 20 member 2): IAGP from ClinVar PMID:23334463
- IL6 (interleukin 6): EXP from CTD PMID:7537110
- TNFRSF1B (TNF receptor superfamily member 1B): IMP PMID:21036476
- PTPN11 (protein tyrosine phosphatase non-receptor type 11): IAGP from ClinVar PMID:11704759
- NPC1 (NPC intracellular cholesterol transporter 1): IAGP from ClinVar PMID:10521290; IAGP from ClinVar PMID:12401890
- ATP1A3 (ATPase Na+/K+ transporting subunit alpha 3): IAGP from ClinVar PMID:22924536
- EFEMP1 (EGF-like fibulin extracellular matrix protein 1): IAGP from ClinVar PMID:25741868
- MPO (myeloperoxidase): IAGP from ClinVar PMID:15108282
- ZFYVE26 (zinc finger FYVE-type containing 26): IAGP from ClinVar PMID:18394578
- ADCY5 (adenylate cyclase 5): IAGP from ClinVar PMID:11310626
- TRPV4 (transient receptor potential cation channel subfamily V member 4): IAGP from ClinVar PMID:15152081
- ABCG8 (ATP binding cassette subfamily G member 8): IAGP from ClinVar PMID:11099417
- SCN2A (sodium voltage-gated channel alpha subunit 2): IAGP from ClinVar PMID:18414213
- PTS (6-pyruvoyltetrahydropterin synthase): IAGP from ClinVar PMID:17576681
- PIK3CA (phosphatidylinositol-4,5-bisphosphate 3-kinase catalytic subunit alpha): IAGP from ClinVar PMID:15647370
- TCF4 (transcription factor 4): IAGP from ClinVar PMID:25741868
- DHX37 (DEAH-box helicase 37): IAGP from ClinVar PMID:28492532
- WFS1 (wolframin ER transmembrane glycoprotein): IAGP PMID:17719176
- OPA1 (OPA1 mitochondrial dynamin like GTPase): IAGP from ClinVar PMID:25741868
- KCNA1 (potassium voltage-gated channel subfamily A member 1): IAGP from ClinVar PMID:28492532
- DYNC2I1 (dynein 2 intermediate chain 1): IAGP from ClinVar PMID:25741868
- GRIN2A (glutamate ionotropic receptor NMDA type subunit 2A): IAGP from ClinVar PMID:26467025
- MT-ND6 (mitochondrially encoded NADH dehydrogenase 6): IAGP from ClinVar PMID:25741868
- GNRH1 (gonadotropin releasing hormone 1): EXP from CTD PMID:12910066
- ATP1A2 (ATPase Na+/K+ transporting subunit alpha 2): IAGP from ClinVar PMID:25741868
- GCK (glucokinase): IAGP from ClinVar PMID:19790256
- L2HGDH (L-2-hydroxyglutarate dehydrogenase): IAGP from ClinVar PMID:16134148
- OXT (oxytocin/neurophysin I prepropeptide): EXP from CTD PMID:7080326
- TNXB (tenascin XB): IAGP from ClinVar PMID:25741868
- SAMD9L (sterile alpha motif domain containing 9 like): IAGP from ClinVar PMID:25741868
- NEXMIF (neurite extension and migration factor): IAGP from ClinVar PMID:25741868
- FRMD5 (FERM domain containing 5): IAGP from ClinVar PMID:25741868
- SCN8A (sodium voltage-gated channel alpha subunit 8): IAGP from ClinVar PMID:28492532
- ABCC9 (ATP binding cassette subfamily C member 9): IAGP from ClinVar PMID:22608503
- GK (glycerol kinase): IAGP from ClinVar PMID:25741868
- PYCR1 (pyrroline-5-carboxylate reductase 1): IAGP from ClinVar PMID:19576563
- ARHGAP1 (Rho GTPase activating protein 1): IAGP from ClinVar PMID:25741868
- LAMA1 (laminin subunit alpha 1): IAGP from ClinVar PMID:25741868
- PIK3R1 (phosphoinositide-3-kinase regulatory subunit 1): IAGP from ClinVar PMID:28492532
- KDM5C (lysine demethylase 5C): IAGP from ClinVar PMID:19826449
- BPTF (bromodomain PHD finger transcription factor): IAGP from ClinVar PMID:28942966
- MT-TL1 (mitochondrially encoded tRNA leucine 1 (UUA/G)): IAGP from ClinVar PMID:10799437
- ARID1B (AT-rich interaction domain 1B): IAGP from ClinVar PMID:23815551
- NLRP3 (NLR family pyrin domain containing 3): IAGP from ClinVar PMID:11687797
- CHD8 (chromodomain helicase DNA binding protein 8): IAGP from ClinVar PMID:25741868; IAGP from ClinVar PMID:28492532
- DNAH11 (dynein axonemal heavy chain 11): IAGP from ClinVar PMID:25741868
- NF1 (neurofibromin 1): IAGP from ClinVar PMID:10712197
- ABCA4 (ATP binding cassette subfamily A member 4): IAGP from ClinVar PMID:11017087
- IL21R (interleukin 21 receptor): IAGP from ClinVar PMID:22235133

Genes annotated directly: IAGP from ClinVar (19):
BAZ2B, SLC45A1, FGFR1, DSCAM, HCN2, SRRM2, CUL4B, STAG2, FBN1, SHANK3, SPG7, CBL, SPTBN4, ASH1L, STAG1, COQ8B, NFIA, BRWD3, COL4A1
